Set: TG(20:1(11Z)/18:1(11Z)/20:5(5Z,8Z,11Z,14Z,17Z))
Species: Homo sapiens
Database: Harmonizome dataset HMDB Metabolites of Enzymes
Link: http://www.hmdb.ca/metabolites/HMDB50486
Set type: metabolite
Association: protein-metabolite associations by manual literature curation
Measurement: association by literature curation

Genes (34):
- LIPF (lipase F, gastric type)
- P4HB (prolyl 4-hydroxylase subunit beta)
- CPT1B (carnitine palmitoyltransferase 1B)
- DGAT1 (diacylglycerol O-acyltransferase 1)
- CPT1A (carnitine palmitoyltransferase 1A)
- APOB (apolipoprotein B)
- PNPLA4 (patatin like domain 4, phospholipase and triacylglycerol lipase)
- DGAT2 (diacylglycerol O-acyltransferase 2)
- MOGAT2 (monoacylglycerol O-acyltransferase 2)
- PLB1 (phospholipase B1)
- APOA1 (apolipoprotein A1)
- LIPG (lipase G, endothelial type)
- CETP (cholesteryl ester transfer protein)
- APOA4 (apolipoprotein A4)
- SLC27A1 (solute carrier family 27 member 1)
- CPT2 (carnitine palmitoyltransferase 2)
- LIPE (lipase E, hormone sensitive type)
- PNLIP (pancreatic lipase)
- APOC3 (apolipoprotein C3)
- CD36 (CD36 molecule (CD36 blood group))
- APOE (apolipoprotein E)
- CEL (carboxyl ester lipase)
- APOA5 (apolipoprotein A5)
- PNPLA3 (patatin like domain 3, 1-acylglycerol-3-phosphate O-acyltransferase)
- LPL (lipoprotein lipase)
- PNLIPRP2 (pancreatic lipase related protein 2 (gene/pseudogene))
- PNLIPRP1 (pancreatic lipase related protein 1)
- MTTP (microsomal triglyceride transfer protein)
- MOGAT3 (monoacylglycerol O-acyltransferase 3)
- LIPA (lipase A, lysosomal acid type)
- CES1 (carboxylesterase 1)
- LIPC (lipase C, hepatic type)
- MOGAT1 (monoacylglycerol O-acyltransferase 1)
- MGLL (monoglyceride lipase)
